Set: cox7b
Organism: Homo sapiens
Source: Harmonizome dataset GeneRIF Biological Term Annotations
Set type: biological term
Association: gene-biological term associations from literature-supported statements describing functions of genes
Measurement: association by literature curation
cytochrome c oxidase subunit VIIb. Cytochrome c oxidase (COX), the terminal component of the mitochondrial respiratory chain, catalyzes the electron transfer from reduced cytochrome c to oxygen. This component is a heteromeric complex consisting of 3 catalytic subunits encoded by mitochondrial genes and multiple structural subunits encoded by nuclear genes. The mitochondrially-encoded subunits function in electron transfer, and the nuclear-encoded subunits may function in the regulation and assembly of the complex. This nuclear gene encodes subunit VIIb, which is highly similar to bovine COX VIIb protein and is found in all tissues. This gene may have several pseudogenes on chromosomes 1, 2, 20 and 22. [provided by RefSeq, Jun 2011] (NCBI Entrez Gene Database, 1349)

Genes (5):
- BAX (BCL2 associated X, apoptosis regulator)
- BID (BH3 interacting domain death agonist)
- CASP8 (caspase 8)
- COX6C (cytochrome c oxidase subunit 6C)
- COX7B (cytochrome c oxidase subunit 7B)
